microRNA set: response to acetylcholine
Species: Homo sapiens
Database: miEAA, miRPathDB GO Biological process mature

microRNAs (1):
- hsa-miR-138-5p
